Organism: Homo sapiens
Source: Gene Ontology annotations
Aspect: biological process
Evidence codes: ISS sequence or structural similarity

Genes annotated directly (2):
- ATP2A1 (ATPase sarcoplasmic/endoplasmic reticulum Ca2+ transporting 1): involved in, ISS
- STRIT1 (small transmembrane regulator of ion transport 1): involved in, ISS

GO term: positive regulation of calcium ion import into sarcoplasmic reticulum
Any process that activates or increases the frequency, rate or extent of calcium ion import into sarcoplasmic reticulum.
Identifier: GO:1902082
Synonyms: up regulation of calcium ion import into sarcoplasmic reticulum; up-regulation of calcium ion import into sarcoplasmic reticulum; upregulation of calcium ion import into sarcoplasmic reticulum
Parent terms: is a positive regulation of intracellular transport; is a positive regulation of calcium ion transport; is a regulation of calcium ion import into sarcoplasmic reticulum
Regulates: positively regulates calcium ion import into sarcoplasmic reticulum
